GO term: nicotinamide N-methyltransferase activity
Species: Xenopus tropicalis
Database: Gene Ontology annotations
Description: Catalysis of the reaction: S-adenosyl-L-methionine(1+) + nicotinamide = 1-methylnicotinamide + S-adenosyl-L-homocysteine.
Identifier: GO:0008112
Parent terms: is a N-methyltransferase activity; is a S-adenosylmethionine-dependent methyltransferase activity
Aspect: molecular function
Evidence codes: IEA electronic annotation

Genes annotated directly (1):
- pnmtl (phenylethanolamine N-methyltransferase like): enables, IEA
